Organism: Rattus norvegicus
Source: Rat Genome Database disease ontology annotations
Evidence codes: ISO sequence orthology

Genes annotated directly (1):
- Prss12 (serine protease 12): ISO from CTD; ISO from OMIM; ISO from ClinVar PMID:12459588

Disease: autosomal recessive intellectual developmental disorder 1
An autosomal recessive intellectual developmental disorder that has material basis in homozygous mutation in the gene encoding neurotrypsin (PRSS12) on chromosome 4q25.
Identifier: DOID:0081177
Synonyms: intellectual disability, autosomal recessive 1; mental retardation, autosomal recessive 1; MRT1
Parent terms: is a autosomal recessive intellectual developmental disorder
